Organism: Homo sapiens
Source: Enrichr library DisGeNET
Set type: genes associated with a disease
Resource: https://www.disgenet.org

Genes (21):
BECN1 MUC5B CFTR TFF1 EZH2 ZC3H12A TGFB2 MUC6 MUC5AC TSC1 DEFB4B DEFB4A KRAS AFP TGFB3 MUC2 TEP1 DMBT1 CDKN2A DEFB1 EGFR

Gene set: Liver calculus
